# regulation of cell-cell adhesion (GO:0022407)

Organism: Drosophila melanogaster
Source: FlyEnrichr library GO Biological Process 2018
Set type: genes annotated to a Gene Ontology biological process

Genes (14):
dlg1, mbt, POSH, Rap1, RhoL, robo1, robo2, Sec23, Sec24CD, sli, Ten-a, Ten-m, tkv, wech
